GO term: negative regulation of platelet-derived growth factor receptor-beta signaling pathway
Species: Macaca mulatta
Database: Gene Ontology annotations
Description: Any process that stops, prevents or reduces the frequency, rate or extent of platelet-derived growth factor receptor-beta signaling pathway.
Identifier: GO:2000587
Synonyms: negative regulation of betaPDGF receptor signaling pathway; negative regulation of PDGF receptor-beta signaling pathway; negative regulation of PDGFR-beta signaling pathway; negative regulation of platelet-derived growth factor receptor-beta signalling pathway
Parent terms: is a negative regulation of platelet-derived growth factor receptor signaling pathway; is a regulation of platelet-derived growth factor receptor-beta signaling pathway
Regulates: negatively regulates platelet-derived growth factor receptor-beta signaling pathway
Aspect: biological process
Evidence codes: IEA electronic annotation

Genes annotated directly (1):
- MYOCD (myocardin): involved in, IEA
